RCOR2 human tf ARCHS4 coexpression
Homo sapiens, Enrichr library ARCHS4 TFs Coexp

Set type: genes whose expression correlates most with the named gene across public RNA-seq samples
Resource: http://amp.pharm.mssm.edu/archs4

Genes (299):
ABL1, ACVR2B, ADAMTS7, ADGRL1, ADGRL2, AFDN, AGAP1, AIF1L, AKIRIN1, ANOS1, ANP32A, APC2, APELA, ARID3B, ARVCF, AUTS2, B4GALNT4, BASP1, BCL9, BRSK2, C13orf42, CACHD1, CACNA1H, CACNG7, CADM4,
CAMSAP1, CARHSP1, CARM1, CBARP, CBS, CBX1, CBX2, CDH24, CECR2, CELF3, CELSR2, CELSR3, CENPV, CHAF1A, CHD4, CHD7, CIB2, CLDN6, CNTFR, COL26A1, COL2A1, COPG2, CRACD, CRB2, CRMP1,
CSNK1E, CTB-50L17.10, CTBP2, CYP2S1, DBN1, DCHS1, DDR1, DISP3, DLL3, DNMT3B, DPPA4, DPYSL3, DPYSL4, DPYSL5, DRAXIN, DYNLL2, EBF3, EEF2, EFS, EHMT2, ELAVL3, EPHA1, ERCC2, EXTL3, FAM131B,
FAM171A1, FAM171A2, FBN3, FBXL19, FGFR1, FIGNL2, FRAS1, FSCN1, FUS, FZD2, FZD7, GLDC, GLI2, GOLGA2P7, GPC2, GPC4, GPR176, GPRIN1, GPSM1, GRIK5, GTF2I, HES3, HHLA1, HIC2, HIP1,
HMGA1, HMGA2, HMGB3, HNRNPA0, HNRNPA1, HNRNPA2B1, HNRNPA3, HNRNPAB, HNRNPD, HNRNPM, HNRNPU, HS6ST1, IGDCC3, IGF2BP1, IGF2BP2, IGF2BP3, IGFBP2, IGFBPL1, IGLON5, IGSF3, IL17RD, ILF3, IPO5, ITSN1, JARID2,
KCNQ2, KDM1A, KDM5B, KHDRBS1, KHSRP, KIF26A, KPNB1, LAPTM4B, LARGE2, LIN28A, LINGO1, LLGL1, LMNB1, LMNB2, LOC102724560, LRIG1, LRRK1, LRRN1, LSM14B, MAGED4B, MAP4K4, MARCKSL1, MDFI, MDK, MEGF8,
MEIS3, MEX3A, MEX3D, MFGE8, MIDN, MMP15, MTA1, MTA3, MYEF2, MYH10, NACC1, NALF2, NASP, NEO1, NES, NEUROD4, NEUROG1, NHLH1, NINL, NIPSNAP1, NKAIN1, NLGN2, NLGN4X, NLN, NONO,
NSD2, NT5DC2, NUCKS1, NUCLEOLIN, NXN, NYAP1, OBSL1, OLFM2, PABPN1, PARP1, PATZ1, PBX2, PCBP4, PCGF2, PDZD4, PELP1, PFAS, PHC1, PHC1P1, PHF21B, PHGDH, PIP4K2B, PKDCC, PLCG1, PLEKHA8,
PLEKHG4B, PLPPR3, PLXNA1, PODXL, POU3F3, POU5F1, PRDM14, PRMT1, PRR36, PRRC2B, PSIP1, PTMS, PTOV1, PTPRS, RAB11FIP3, RBFOX2, RBPMS2, RCC2, RGMA, RHBDL3, RIMS4, RND2, ROBO1, RPRM, SALL1,
SALL2, SALL4, SBK1, SDK2, SEMA6A, SEPHS1, SEPTIN3, SERBP1, SETD5, SFPQ, SFRP1, SFRP2, SHD, SINHCAF, SLC7A3, SMARCA4, SMARCA5, SMARCC1, SMARCD1, SMO, SOX12, SOX2, SPINDOC, SREBF2, SRSF1,
SSBP3, SSRP1, STRN4, SYNGAP1, TBC1D16, TCF3, TCF7L1, TDRP, TEAD2, TENM3, TENT5B, TIMELESS, TMEFF1, TMEM132A, TRAF4, TRIM24, TRIM28, TRIM71, TSPAN11, TSPAN18, TTYH3, TUBB, TUBB2B, TUBB3, UBE2O,
UBFD1, USP44, VASH2, VRTN, WNK2, WSCD1, XKR7, YBX1, YWHAE, ZBTB12, ZDHHC22, ZFTA, ZIC1, ZIC3, ZIC5, ZMYM3, ZNF219, ZNF423, ZNF462, ZNF48, ZNF532, ZNF608, ZNF618, ZSCAN10
